Disease: severe congenital encephalopathy due to MECP2 mutation
Species: Homo sapiens
Database: Alliance of Genome Resources disease annotations
Description: A brain disease characterized by severe neonatal encephalopathy, developmental delay, and microcephaly that has material basis in hemizygous mutation in the MECP2 gene on chromosome Xq28.
Identifier: DOID:0111932
Synonyms: MECP2-related severe neonatal encephalopathy; neonatal severe encephalopathy; neonatal severe encephalopathy due to MECP2 mutation; neonatal severe encephalopathy due to MECP2 mutations; severe neonatal-onset encephalopathy with microcephaly
Parent terms: is a X-linked recessive disease; is a physical disorder; is a X-Linked Intellectual Developmental Disorders
Evidence codes: IAGP association of genotype and phenotype

Associated genes (1):
- MECP2 (methyl-CpG binding protein 2): implicated, IAGP
